Fragmented epiphyses
Homo sapiens, Human Phenotype Ontology gene annotations

Fragmented appearance of the epiphyses.

Identifier: HP:0100168
Synonyms: Fragmented end part of bone
Parent terms: is a Abnormal epiphysis morphology
Child terms with annotated genes: Fragmented upper limb epiphysis (3); Fragmented, irregular epiphyses (1)

Genes with this phenotype in their diseases (2):
- COMP (cartilage oligomeric matrix protein): pseudoachondroplasia (OMIM:177170)
- KIF22 (kinesin family member 22): Spondyloepimetaphyseal dysplasia with joint laxity, leptodactylic type (ORPHA:93360, frequent)

Further genes annotated to more specific terms (3):
COL9A1, COL9A3, COL9A2
